# mitochondrial ribosome assembly

Organism: Drosophila melanogaster
Source: Gene Ontology annotations
Aspect: biological process
Evidence codes: IBA biological aspect of ancestor; ISS sequence or structural similarity

The aggregation, arrangement and bonding together of the mitochondrial ribosome and of its subunits.

Genes annotated directly (4):
- CG10914 (uncharacterized protein): involved in, ISS
- CG4553 (uncharacterized protein): involved in, ISS; IBA
- CG3862 (uncharacterized protein): involved in, IBA
- mTerf3 (mitochondrial transcription termination factor 3): involved in, IBA

Further genes annotated to more specific terms (19):
- CG15390 (uncharacterized protein)
- CG5116 (uncharacterized protein)
- ND-ACP (NADH dehydrogenase (ubiquinone) acyl carrier protein)
- CG9166 (uncharacterized protein)
- mtTFB1 (Mitochondrial Transcription Factor B1)
- mEFTu1 (mitochondrial translation elongation factor Tu 1)
- CG13390 (uncharacterized protein)
- CG15916 (uncharacterized protein)
- Dbp21E2 (DEAD box protein 21E2)
- CG7488 (uncharacterized protein)
- CG14100 (uncharacterized protein)
- CG17141 (uncharacterized protein)
- beg (bad egg)
- CG14683 (uncharacterized protein)
- Mrm2 (Mitochondrial rRNA methyltransferase 2)
- l(2)10685 (lethal (2) 10685)
- CG13126 (uncharacterized protein)
- CG10628 (uncharacterized protein)
- Nsun2 (NOP2-Sun domain family, member 2)

Identifier: GO:0061668
Parent terms: is a ribosome assembly
Child terms with annotated genes: mitochondrial small ribosomal subunit assembly (8); mitochondrial large ribosomal subunit assembly (15)
